Transcription factor: ZNF251 (zinc finger protein 251)
Species: Homo sapiens
Database: ChEA3 tissue library, liver
Content: genes co-expressed with the factor in samples of this tissue

Co-expressed genes (300):
NPIPA1, STX16, CCNL2, SIN3B, NISCH, AHSA2P, WASH2P, SH2B1, SNRNP70, SGSM2, GOLGA8B, FAM193B, MAPK8IP3, RGL2, GOLGA8A, PTOV1, GIGYF1, ATAT1, DOCK6, CUL7, WASH6P, POFUT2, TBC1D3L, INTS3, ZNF862,
WDR27, ANKZF1, PLXNA3, LENG8, FHIP2B, ACIN1, SUGP2, NPIPB3, PIGG, ATG4B, NSUN5P1, SRRT, PRR14, KAT2A, RBM6, EGFL8, TNPO2, MSANTD2, GGA3, WASH3P, FAM156A, AC093838.4, WASH7P, CLK2, FAM156B,
CNOT3, CDK5RAP3, KIFC2, SLC35E2B, PPP1R12C, AKAP17A, SPG7, ZFTRAF1, TTLL3, ACAP3, TUBGCP6, GGA1, CSNK1E, LZTR1, SYNGAP1, RXRB, NPEPL1, DDX42, PACS2, PCGF3, SAFB2, CEACAM19, PRKRIP1, TAF1C, NTN5,
ZNF783, GNB3, ZNF692, WDR6, ZNF514, TEAD3, PBX2, ANO8, SH3GLB2, MAU2, LEMD2, AKAP8L, TRIP10, YJU2B, FNBP4, PABPN1, RP5-981L23.2, MXRA8, PHF1, VPS39, TBC1D3B, PPP2R3B, ARHGEF17, CYTH2, TAOK2,
DVL3, MAST2, ATN1, POGZ, NLGN2, DTX3, OBSL1, INPPL1, FKBP10, ZNF532, CDRT4, SLC12A4, SAFB, SUPT5H, IFT140, CSNK1D, STK36, AC004985.12, AP1G2, ZBTB4, ANKS3, SRRM2, HDAC7, LMBR1L, ZNF84,
MYO9B, NFATC4, LRRC56, ADCY6, SKIC2, TSC2, SUN1, MZF1, RANBP3, CLASRP, FCHSD1, DNAJB2, AC138969.4, CAPS, BMP1, SCX, MSL1, TOP3B, GDI1, MOV10, ZNF135, LUC7L, MTHFSD, LZTS2, CPSF1,
MROH1, RBM10, ATXN2L, RGL3, RERE, MINK1, MAN1B1, COL27A1, ZNF83, SMG6, LUC7L3, CENPT, FMNL2, HDAC10, GOLGA2, CTB-50L17.10, FO538757.1, PRPF40B, CPT1B, ZNF384, PHF21A, ANO9, DENND2B, PABPC1L, RP4-800G7.2,
ATF6B, DMAP1, ZNF224, ZBTB22, PILRB, SFSWAP, PIP5K1C, PRKCSH, ASXL1, MTA1, IP6K2, TYK2, SMARCD3, ZNF362, KHDC4, FBXL6, CIRBP, ZSCAN18, PTPRM, ILF3, ATXN7L3, DDX17, BRICD5, PLCG1, ARFGAP1,
INTS11, H2BW2, ZBTB40, ZNF767P, TMEM94, KCND1, ZMIZ2, CTD-2331H12.5, TSC1, FLYWCH1, GNL1, GLI4, MAN2C1, LAMB2, ZNF558, EME2, SLC39A13, SLC25A29, PCED1A, MATCAP1, ZNF76, QRICH2, ZNF248, AGER, TCF25,
CA11, ZNF496, BTBD2, LTBP3, SLC26A11, AFG3L1P, INO80E, FBRS, MAGED4B, SEMA4C, PI4KB, CNKSR1, PDCL3P4, COL4A5, CHKB-CPT1B, EDA2R, TBC1D3K, NINL, RECQL5, ZDHHC7, DYRK1B, ZNF177, CTD-2027I19.2, MORC2, ZNF875,
GARIN1A, DAGLB, RHBDF1, LL0XNC01-240C2.1, NRBP2, RP11-231C14.4, POMT2, PLEKHG5, CDK11A, HARS2, MMS19, MAGED1, PLEKHG2, MPZL1, TBCD, NPIPB5, KLHL17, POU6F1, CHKB, HOOK2, TBC1D10B, U2AF2, BRD2, RP11-488L18.3, FAM219A,
PIP5K1A, BRD8, COL16A1, RBFOX2, FAM219B, ZACN, ZDHHC11, DYNC1LI2, OCRL, ZNF276, GTF2IP1, GRIPAP1, ZNF263, PRX, NUDCD3, MXD4, MSTN, GPC4, SRC, GBA1LP, EBF4, C8orf58, VN1R51P, TFE3, RBM5
